# erythrocyte maturation (GO:0043249)

Organism: Rattus norvegicus
Source: miEAA, GO Annotations indirect mature

microRNAs (1):
- rno-miR-1-3p
